Organism: Homo sapiens
Source: Harmonizome dataset GeneRIF Biological Term Annotations
Set type: biological term
Association: gene-biological term associations from literature-supported statements describing functions of genes
Measurement: association by literature curation

Genes (9):
DMP1, FAM20C, FGF23, HRAS, KL, NOS3, NRAS, PHEX, SLC34A1

Gene set: hypophosphatemia
